GO term: intracellular membrane-bounded organelle
Species: Sus scrofa
Database: Gene Ontology annotations
Description: Organized structure of distinctive morphology and function, bounded by a single or double lipid bilayer membrane and occurring within the cell. Includes the nucleus, mitochondria, plastids, vacuoles, and vesicles. Excludes the plasma membrane.
Identifier: GO:0043231
Synonyms: intracellular membrane-enclosed organelle
Parent terms: is a membrane-bounded organelle; is a intracellular organelle
Child terms with annotated genes: nucleus (5915); mitochondrion (1384); vacuole (546); endoplasmic reticulum (1443); endoplasmic reticulum-Golgi intermediate compartment (71); Golgi apparatus (1058); cis-Golgi network (37); platelet dense tubular network (4); microbody (106); intracellular vesicle (1499); migrasome (3); TMEM240-body (1); omegasome (3)
Aspect: cellular component
Further genes annotated only to more specific terms: 9805
Evidence codes: ISS sequence or structural similarity

Genes annotated directly: located in, ISS (5):
- CYP7A1 (cytochrome P450 family 7 subfamily A member 1)
- CLU (clusterin)
- HSPA5 (heat shock protein family A (Hsp70) member 5)
- SPATA18 (spermatogenesis associated 18)
- GANAB (glucosidase II alpha subunit)
